Organism: Mus musculus
Source: Gene Ontology annotations
Aspect: molecular function
Evidence codes: TAS traceable author statement

Genes annotated directly (1):
- Ogg1 (8-oxoguanine DNA-glycosylase 1): enables, TAS PMID:12200441

Further genes annotated to more specific terms (3):
- Nthl1 (nth (endonuclease III)-like 1 (E.coli))
- Mutyh (mutY DNA glycosylase)
- Smug1 (single-strand selective monofunctional uracil DNA glycosylase)

GO term: oxidized base lesion DNA N-glycosylase activity
Catalysis of the removal of oxidized bases by cleaving the N-C1' glycosidic bond between the target damaged DNA base and the deoxyribose sugar. The reaction releases a free base and leaves an apurinic/apyrimidinic (AP) site.
Identifier: GO:0000702
Parent terms: is a DNA N-glycosylase activity
Child terms with annotated genes: oxidized pyrimidine nucleobase lesion DNA N-glycosylase activity (2); oxidized purine nucleobase lesion DNA N-glycosylase activity (2)
